regulation of mitotic metaphase/anaphase transition
Candida albicans SC5314, Gene Ontology annotations

Any process that modulates the frequency, rate or extent of the cell cycle process in which a cell progresses from metaphase to anaphase during mitosis, triggered by the activation of the anaphase promoting complex by Cdc20/Sleepy homolog which results in the degradation of Securin.

Identifier: GO:0030071
Parent terms: is a regulation of mitotic cell cycle phase transition; is a regulation of metaphase/anaphase transition of cell cycle
Regulates: regulates metaphase/anaphase transition of mitotic cell cycle
Child terms with annotated genes: negative regulation of mitotic metaphase/anaphase transition (11); positive regulation of mitotic metaphase/anaphase transition (11); regulation of mitotic cell cycle spindle assembly checkpoint (4)
Aspect: biological process
Evidence codes: IEA electronic annotation

Genes annotated directly (1):
- SDS24 (Sds24p): acts upstream of or within, IEA

Further genes annotated to more specific terms (21):
BUB1, BUB2, BUB3, CAALFM_C112660WA, CAALFM_C405220CA, CAALFM_C405340WA, CAALFM_C600260WA, CAALFM_C604120CA, CAALFM_CR10610CA, CDC23, CDC28, CDC5, GLC7, GLE2, IPL1, MAD2, MPS1, RTS1, SDS22, SGO1, UBC4
